ZNF16
Homo sapiens, Harmonizome dataset JASPAR Predicted Human Transcription Factor Targets 2025

zinc finger protein 16. The protein encoded by this gene contains multiple tandem zinc finger motifs. The encoded protein is involved in the differentiation of erythroid and megakaryocytic cells. This gene is located in a cluster of related genes on chromosome 8 encoding zinc finger proteins. Alternative splicing results in multiple transcript variants. [provided by RefSeq, Sep 2012] (NCBI Entrez Gene Database, 7564)

Link: https://ncbi.nlm.nih.gov/gene/7564
Set type: transcription factor
Association: target gene-transcription factor associations predicted using known transcription factor binding site motifs
Measurement: association by computational motif search

Genes (2500):
PPAN-P2RY11, PRCD, SIGLEC15, TESMIN, SLCO2B1, LHFPL3, GRIK5, RNFT2, SPRING1, HAPLN4, H4C15, NPRL3, CT45A8, CD37, RGPD3, GOLGA6L1, GJD3, CIMAP1A, NECAB2, KALRN, KCNK15, PRDM11, CHORDC1, SLC39A13-AS1, OPN1MW3,
XAGE1A, GOLGA6L24, GOLGA6L6, CCDC120, ZNF574, LDB2, SDR42E2, GEMIN4, IQUB, LINC02762, ZC3H4, NIPAL4, SH3D19, BMP1, NLRP4, RSF1, PRKD2, FAM25G, ZNF395, MUCL3, GRAMD4, ITSN1, SLC8A2, ARPC4-TTLL3, THOC2,
LMTK1, KCNIP3, BAIAP2L1, AURKAIP1, CLN3, PDE8B, ZBTB7B, FOXK1, TSPYL2, TEX9, CSF2RA, GAPDHS, TICAM1, XRCC1, GOLGA6L26, TRIP6, SPAG11B, AAMDC, ACKR4, CT45A7, DNAAF9, RGS9BP, AK1, GALP, S100A9,
EPS8L2, CCL17, CYP26C1, DCTN2, LGALS12, LRP5, SAE1, TRAPPC9, CD1E, CUL7, TRIM21, FOXF2, LRRC53, MUSK, COLEC11, ANO7, SRPK1, SLC23A1, HECA, ACTR6, GPR180, TSPY10, GLTP, PEMT, SLC6A8,
CALB1, AP1M2, WEE2, DENND11, PRKCSH, PLCXD1, HIF3A, ACTC1, NKX2-2, SLIT3, HTR3D, PBX2, LEPROT, TMEM221, BSG, PMF1-BGLAP, GPR50, SART3, JAZF1, ADGRA1, WDR45B, SFTPA2, ZNF641, CABP7, TMEM164,
REXO2, GLS2, VGF, XPO7, PHF21A, GRIP2, RAB42, NECTIN4, AFG3L2, CHRNG, PTMS, ITM2C, CIMAP2, PCMTD2, SSTR3, CALR3, NOVA1, SULT1C4, ARMCX5-GPRASP2, PDGFB, EFHD1, PTCHD1, DOCK3, GABBR1, TMC8,
SNX16, S100A6, GALNT15, ZNF212, SLC25A34, MUTYH, CRABP2, IL3RA, FLII, RHOXF1, SELENBP1, CT45A10, UBE2Z, UCMA, SCGB1C2, OPN1LW, FOLR3, VAV1, SFRP2, ARL6IP4, GOLGA6L10, DENR, AADACL3, IFI27L2, MTOR,
BAIAP2L2, ADGRE1, HGFAC, BCL11B, NAV2, DUSP9, TAS2R43, MED12, RAB13, MPZ, GJC2, ATP6V1H, MINDY4, SPAM1, BBS2, KRT8, MYPOP, PPP1R18, SPEM2, ANKRD27, TPGS1, CAMK2G, GNGT2, NKD2, RMND5B,
KIRREL1, STK39, CLEC11A, NHLRC3, ZNF616, NFAM1, FCGBP, FOXI1, TMEM35A, IRX5, WSB2, TOP1MT, KCNMB3, PDLIM7, CYP4F22, FUT3, SRMS, SOS1, TBX21, CCM2L, DNAJC5, HOXC9, IL36RN, CDH24, BEAN1,
CNGB1, B3GNT8, DDTL, HGH1, B4GALT5, OAS1, FBRSL1, MOCOS, CKS1B, DPP4, KCNH8, IGF2BP2, HOOK2, PLAGL2, SLC17A8, SLC1A4, RAB5C, GUCA2A, LRRC38, PSME1, BUB1B-PAK6, LTBP3, KCNK13, RNF175, ST3GAL2,
ODAD1, RGL2, ALG1L2, IL23A, DBNDD1, PXDNL, TMEM200B, HRH2, CYP8B1, CTCFL, ADCK5, LINC02560, PPY, ORMDL2, CCL24, CARD11, PXDN, PIANP, NQO2, HOXB2, LRRC37A3, HASPIN, SCNN1G, TRPT1, CCDC12,
RPLP2, GPR78, DAZ1, NPY4R2, NME2, LGALS7B, PGM2L1, TUB, SYTL4, JPH4, SHISA7, CMC4, ZNFX1, PAX3, NRSN2, CRB2, BCL11A, PLEKHM1, ELF4, GPR155, MAFF, BRMS1L, ZNF761, SERTAD4, SMG1,
ZNF160, ARRB2, A1BG, GTF2IRD2B, TWSG1, PHGDH, CREB3L4, HSD11B2, PLPPR1, LY6G5C, UNC93A, TRMT6, KLF4, CRHR1, SEC14L3, SLFN12, ENPP6, NOL3, TBC1D5, STK24, NANOS2, FAM110A, STIMATE, IREB2, KRTAP10-3,
SAMD12, FUT6, DAND5, MPP3, SLC37A3, STRADA, MGAT5B, RNF112, SDCBP2, SMIM29, RAB19, PTH1R, PKMYT1, PJA1, HMGXB3, ARL10, BACE1, ICAM3, SPDYC, PRR14, KLHL1, PHOX2A, PARP9, GDPD3, LTB,
ARID3C, MXRA5, ZDHHC15, TYROBP, ADPGK, SERTAD2, EDN2, TTK, DEFB4B, PHF10, IGFLR1, PRSS22, CMBL, DLGAP4, SGK3, ZNF609, TOMM40L, PDIA6, STX1A, CIBAR1, DMTF1, MARS1, GOLGA2, PODNL1, SOX2,
PDCD1, MATN4, COA8, MCOLN1, CYP2F1, TELO2, IRS4, FOXS1, ANGPTL8, SLC24A3, NXT2, NCKIPSD, MAMSTR, GNA13, FAIM2, BPIFB1, ITGAE, XKR6, PKN1, SHOX, SBF1, SLC37A1, IGFBP1, UVSSA, CSMD1,
CHRM1, TAS2R1, MARCHF4, IL12RB1, CDHR3, PROSER1, METAP2, CYP2A7, IRAK1, KCNQ5, CHAMP1, CLIP3, MSRB2, COPS3, DNAJB2, OR51D1, POMGNT1, JAKMIP1, DAAM2-AS1, H3C7, CCNDBP1, PTPRF, CEMP1, FAM221B, CCKBR,
CSH2, CSH1, SMIM24, SPOUT1, HES3, NRTN, SOAT2, SHC1, TNFSF9, UACA, LTN1, EOLA2, POU3F2, ADGRD2, DBF4B, SLFN12L, DNAAF3, USHBP1, THEM5, HAS2, CIROZ, IRF5, CACNG8, DPEP3, GLIPR2,
SLC6A14, CD300A, PAPPA, VPS37C, ENO4, PTPN9, SCGB1D1, SMARCD3, BRK1, HPN, CACNA1H, GSTT2B, TTLL7, NDUFB10, APCS, PLA2G4E, RNF208, PLA2G10, CHMP1A, SPATA33, RNF14, H2BC12L, LTB4R2, CDH22, MYCBP2,
F12, NTNG2, ARHGAP35, LINGO3, CREB3L3, OR51M1, GOLGA6A, ASMT, MAGEC1, HNRNPA0, HOXA3, ANP32A, RBCK1, SCAF1, AVPR1B, MFAP5, THBD, MECOM, AURKB, TMEM167B, LEP, RFX4, DAZ3, GLP1R, ZNF529,
GTF2H2C, PNPLA6, CFAP73, NPTN, RAD52, ERC1, ISLR2, PILRA, KLF12, GPR152, CLCN2, CCL14, TMEFF2, ESAM, DENND3, SH2D2A, IL17RE, NRBP2, CSPG4, USP25, KDM2A, TIRAP, EGFL7, SPANXA2, YPEL4,
RCN3, OR1D5, LRRC1, CNNM4, DOCK5, ARHGEF10L, DKKL1, TIMP4, PPP2R3B, CCNI, TGFB1, SLC23A3, APOBR, TNFRSF1B, TRIB3, GUCA2B, MTMR4, IZUMO2, APOC3, LY6G6F, PIKFYVE, SRPRA, MEIS3, SCNN1B, SPRED2,
MOCS1, CXADR, MYBPH, LMNB2, LTA, FAM187A, FUOM, CARD16, SLC35E4, CCNY, GSTA4, KSR2, DBNDD2, PROSER3, SLC5A8, HSPB6, TENM3, PIWIL1, NCOA6, FGFR4, ARHGEF1, SLC68A1, STK38, PARP15, SLC25A21,
RAB43, TACR2, IL34, MEIS2, KIF1C, AIFM2, SUCLG2, EFCAB6, FGF8, SBNO2, TMCC3, PLLP, RNASE8, B3GAT1, ADCYAP1R1, ALDOB, WDR5, ZMYM2, SEMA4D, NPNT, GPR4, PLPPR2, RIC8B, NWD2, SLC45A4,
NDUFAB1, NR6A1, BRINP3, CNIH3, KLHL17, NOC2L, TERF2, SYT12, MMP28, IL22RA1, PPP2R5C, USP15, ASMTL, GH1, UNC5C, CADPS, HOXB1, KRTDAP, PRODH2, BEND5, ZSCAN25, NANOS3, IER3, ARHGAP10, NLN,
EPX, MRGPRE, RAB33A, CCNG2, ST14, STIMATE-MUSTN1, MYZAP, HAUS2, LRIF1, RBPMS2, CD72, CCDC110, BRWD3, SCN4B, MFSD6L, FOXN1, C1QL4, VWA1, RIMBP2, KLK10, MRPL4, GPHA2, UPK1A, MUC2, NUDT16L1,
PLCE1, PDCD4, TPM4, PAQR6, ZNF22, KRTAP5-2, AQP12A, PRSS36, OXER1, APOL1, ZNF502, MYH3, MAP4K4, HOXD13, BECN2, NFS1, ROMO1, SLC1A1, ULBP1, MLYCD, TMEM59, TCEANC2, OR2Z1, ZP4, EMC6,
TAX1BP3, SLC9A8, PARVA, CROCC2, MSX1, VSTM2B, HTR2C, RAET1G, PIGQ, NHLRC4, SLC25A47, GSR, BRIP1, ACVR2B, EBF4, MKS1, AXL, DNAJC27, MTA1, PGF, ASTN1, FAM199X, KANK3, SH2D3C, ANKRD17,
TACR1, MRM1, OR10H5, POU4F2, WSCD1, CYLD, MMP19, ACADS, ATP13A4, SDSL, ZNF623, F8A1, F8A2, OR8K5, S100A7, ERBB3, FSIP2, AGAP3, PRRG3, KCNJ12, ALKBH5, PPT2, BCAM, OR2S2, ENTPD3,
ATP6V0B, SLC12A9, MOGAT3, PAFAH2, COA4, OR9A2, CHD9, CLASP1, GRSF1, TMEM134, CIBAR2, TEX13C, DPF1, CIROP, PDK3, FAM107A, STK4, KRABD4, LIMK1, PGPEP1, DUT-AS1, GSG1, DEDD2, EPHB4, RIPK2,
PPP4R1, ZAP70, B3GAT2, DESI2, ETHE1, ELOVL1, OSER1, RFC5, ALLC, CUEDC1, KCNC1, ACTG2, PEAR1, TPST2, MRPL20, GOLGA8K, TXN2, TNFRSF12A, HTR3A, RPS6KC1, DCTD, QRFPR, USP39, SMIM26, PLCG1,
PLOD1, RPL39L, PSMB3, PDE8A, DYNC1LI1, TBX6, FXYD6-FXYD2, COMMD3-BMI1, PLPPR4, AXDND1, ADAMTS2, YJU2, DES, MLST8, HNRNPDL, FZR1, GOLM1, RETREG3, SMOC1, C1RL, DOK5, DEFA6, SNRPA, MCEMP1, ABCG5,
GLE1, TGFBI, LAMC2, ZFP3, SUMO2, HELLS, BEST2, ALOX12, NUFIP1, GPALPP1, SERPINH1, RAET1L, NME4, ZNF705B, KBTBD8, UROC1, H1-0, TNS1, TOP1, TARS1, SNX21, TNNC2, NFASC, RPS10, RPS10-NUDT3,
ETV7, VTI1B, NKAP, DDX3X, KLK4, NPIPB13, PLEKHA3, TPRX2, MEST, MAGEA11, TOP2B, RAB41, CBLL2, GREB1, BCL3, SLCO5A1, ACD, TSPO2, SLC22A17, GATA1, MYH6, DYNC2I2, KCNA5, ASZ1, ROGDI,
LUZP4, GUCA1ANB-GUCA1A, FXYD4, CSF2RB, POU2F1, PLA2G1B, MSANTD1, NVL, CHST5, KRTAP10-5, TFPI, CYP24A1, ZBED3, PAAF1, CLINT1, NRAS, RDH5, RNF31, EEF1A2, MATCAP1, B3GNT7, BHLHA15, TOB2, OR9A4, CCL3L3,
GPRC5A, SPATA1, PSMD2, MARVELD1, APAF1, MAP3K7CL, ATOH8, OPN1SW, MTPAP, LRRC4B, TOR4A, PYDC1, SART1, TMEM220, PDE4C, OR2AE1, BRD9, TRIP13, FBXO11, NECTIN2, POLR1D, SEPSECS, DRC11L, TMEM123, CIB2,
PARP10, IDH3A, COL27A1, GOLGA8R, GOLGA8O, AHR, OR4F29, OR4F21, OR4F16, NUDT22, CNGA2, ETNK2, LPCAT2, B3GLCT, CROT, SYNGR1, KCTD14, NRXN3, PGAP4, PRSS8, LTK, CTNNBIP1, POFUT1, TUT4, NECAP2,
PCSK5, ALOX12B, NAA30, ZFYVE1, KCNN2, FGF3, TOMM40, TBCCD1, LEF1, ATXN7L1, TPSD1, GDE1, DDX56, UNC119, ADAMTS7, SLC22A2, POMGNT2, RTP5, GARIN5B, ACTA2, ADCY7, ARF5, PPP3R2, CEP131, MAP1LC3A,
PCDHB16, KIR3DL3, SETD7, DNAH1, CCDC86, PDIA5, SPNS1, STAC2, ASPDH, SLC36A3, SHFL, RNF103-CHMP3, PPFIA3, ADAMTSL2, CCNB3, ANTKMT, ARRDC2, PPP2R5E, LGALS3BP, AKAP9, FRMD1, GRK5, GOLGA6L2, DOK7, RERE,
CSNK2A2, UPK2, NICN1, ZDHHC6, CALHM2, DNAH3, SCARB2, POLR2H, IL25, CHGA, PGAM4, CHMP6, LPIN3, DNMT3L, HIGD1B, ZBTB37, GNG13, CPNE4, SEPTIN2, WDHD1, MMS19, DCBLD2, SH3PXD2B, RCAN2, AQP2,
SLITRK4, CNOT6, CD27, SLC22A6, RORA, NECAB3, ARHGEF17, GAPT, CCNE1, IGSF10, EEIG1, SOX6, ATG4D, GOSR2, CACNA1F, DGAT2, FA2H, ANKRD42-DT, PCDH10, FIBCD1, KCND1, CERCAM, GUCA1B, TPK1, CRYBB1,
TOR1AIP2, KCTD15, CLCF1, SH2D4B, ZNF185, BACE2, ZNF7, USP37, DPP8, ODF2, STAG2, GNAI1, PLXDC2, TLCD2, SAMD5, GPC3, KLHL24, CDK13, ZNF469, RAPGEF4, PPIC, CDH15, DMKN, REXO1, HOXD3,
ADRB1, LCNL1, EEF1AKMT4-ECE2, RPP25L, ITGA11, KRTAP8-1, ADCY8, SEC14L5, KRTAP5-7, OR5B2, CCDC88B, SPTSSB, NOD1, TUSC2, CCL16, TNFRSF6B, CABP4, TINAGL1, BEX4, EMP3, DEFB107A, STPG2, ERICH4, CDC42, TRA2A,
H2AC11, KIR3DL2, CCDC138, ARHGAP6, XKR4, FOXRED1, TFAP2E, SOCS4, KRTAP10-2, APOO, PRICKLE1, PYGO2, HOGA1, MED13L, ACSM4, HOXD10, PPP1R12C, RHOD, CSF3R, ERAP2, HOXA5, METAP1, MEIS1, MIDN, CPLX3,
RNF141, PTMA, DRC10, NEK4, PPP1CA, PPP1R15A, EOMES, CEACAM16, CTSF, ARNT2, KATNB1, TVP23A, STAT5B, CHST3, DDI2, KIF11, IDE, PVALEF, PPIAL4E, SMCO2, RWDD2B, TCEA1, CACNB4, C4BPB, TCEAL9,
XXYLT1, TPSB2, FYCO1, TMEM229B, GXYLT1, R3HDM4, PROC, AHDC1, KLKB1, NCAPG, TARM1, KIR2DS2, CLEC18C, TTLL10, NEK2, EFHC1, GNG5, GNAS, EXOC1L, DYNLT3, ACOXL, MCUB, BCL9, METTL1, LTF,
PTGDS, GPR75-ASB3, RNF223, ARHGEF19, MAGED4B, CD163L1, PLEKHN1, THNSL1, CIMIP2A, JDP2, LRIG1, FAAP20, ARRDC1, NEK6, TMEM151B, HLA-DQA2, SLC12A7, LIN9, HPCAL4, OSTN, KLK14, CCL19, MPPED2, STAU1, RAB5IF,
ZNRD2, GATA6, GNG4, TIE1, SPRY3, DDIT4, ADPRS, TGM7, TMTC1, TNFRSF21, ACTR2, NSMF, ZSCAN20, AGRP, MLXIPL, SIPA1L1, SYCN, KIF17, ECH1, PTPRU, LINC02893, PTGFRN, SMIM22, SEPTIN12, VCY1B,
AKT3, TNK2, FAT4, IDNK, ZNF362, SYT10, MINAR1, CCDC183, ENY2, CILP, MSX2, SYPL1, YJU2B, SMCHD1, TSTD1, MYO5C, SLAMF8, FAM78B, WNT3A, TMEM253, RNGTT, PAX6, MBD6, NDEL1, SGPP2,
WAPL, MAP1S, MATN3, NAPB, PNKD, PHF20, HTRA1, ACER2, CLEC18A, ENOX1, DAAM2, CD33, TMF1, TANC1, DLX1, SNRNP25, OPA3, TMIGD2, ANGPTL4, SPATA2, NBPF12, SETD1B, TTR, GEMIN5, PRSS12,
PPM1N, HMOX2, SERPINE1, MBLAC1, GNG8, TCAP, MGST1, RMI2, PTPRA, C2CD4C, STRA8, NKAIN1, GAB4, MRGPRG, ZBTB16, KRT1, SSX5, AP3B2, MARCHF10, KRT78, SUSD3, STPG4, SLC35F5, NPRL2, CELF2,
SAA2, A3GALT2, RNF32, MSH2, ODF4, RNF4, CHRDL1, NRL, ZSCAN18, TRIB2, LY6G6C, OR1E1, VEZF1, VIPAS39, MPPED1, NAT8, NEK5, LHX9, OR1N1, PHGR1, THEMIS2, NME8, MBD5, CDH5, NAXE,
RASEF, RCVRN, CSTPP1, FSD1, GSTK1, ONECUT3, ATXN7L2, TMEM102, B3GNT2, FOXP4, RIMS4, VGLL3, PLXNB2, RASD1, TLCD3B, CAPN15, MEIOC, STX1B, CCDC175, CNRIP1, GOLGA8G, RNASE13, TFF2, LEPROTL1, TTF2,
PITX1, SPAG7, FAM131B, CDK5R2, DTD1, SH3BGRL, METTL25B, REPS1, SUSD1, TPPP2, PNPLA5, BLM, RPS6KA4, TBC1D2B, SH2D7, SATB1, PAPSS2, ZNF276, WDR46, SSH2, INPPL1, XKR5, DCLRE1B, ADGRA2, EXOSC4,
ARHGAP22, CAMK4, NYX, HS3ST4, LRRC57, CLK3, CT45A5, TMPRSS13, LNP1, TOMM70, ARL5C, OR9Q1, STARD9, SLC7A6, ELOVL4, APOF, C1QTNF5, OR1E2, INTS6L, KRTAP10-1, HPR, CYB5A, CCL8, GSDMC, CPNE5,
HPCA, AJM1, RANBP17, NPC1L1, FZD5, ZNRF4, ASPA, CA9, HMGB3, TMEM239, COA1, COMMD8, BPIFB3, SLC33A2, LSR, PAWR, CLPTM1L, SLC49A3, XCL1, PRR7, DCAF12L1, MAN1A2, PDZD2, CBY3, SV2B,
TUBB, ZNF512, LRRC8C-DT, CAPZB, PHOX2B, STRN3, IFITM1, FCRL1, JAK3, TNRC6C, TINF2, CDC42EP1, RASSF9, APBA2, PIAS3, RAB21, NDUFB8, SPDYE8, IL17RC, SPANXN1, OR10T2, FRMD4B, GZMB, MYBL1, COL22A1,
L1TD1, CALHM1, PTPRG, APOBEC3A_B, POLR2J3, MT4, SLAIN1, HOXD4, CALCR, CYYR1, HIF1AN, YWHAB, KRTAP12-4, KRT35, OR4A47, KREMEN2, ODF2L, SBSN, NARS2, CLIC2, XPO1, HCFC1R1, ICAM1, KDM6A, GBP5,
POLL, PRAMEF4, LGI3, ABCG4, LRPPRC, ZNF384, NPBWR2, HSD17B1, USP27X, DDX50, PRSS16, VAMP7, N4BP2, FBXW11, GCHFR, MYL9, ECEL1, MRPL37, KCNN1, ZNF836, TBC1D3G, TCF7, SCT, NOVA2, TSSK1B,
CD8A, PROCA1, CD177, CHAF1A, ITPA, LZTS2, SMIM38, MAGEB1, DCHS2, RAB44, CD9, TGFB3, HOXB3, HOXB6, SLURP2, RSPH3, MYO1A, CLN5, OVOL2, ZNF213, OR51S1, THUMPD2, TREM1, MBD3L2B, CUTA,
SLC16A1, GPR26, RC3H2, CFAP20, SIGLEC1, KIR2DL4, VCX3A, MT1H, SCN2B, R3HCC1, POLR3GL, ANKRD34A, EVPL, CYP17A1, COL6A6, PPP4R4, SLC16A2, ICAM2, F13A1, CRABP1, PSMF1, BCCIP, SNPH, NOXO1, CTAGE8,
FAM111B, SUSD4, TMEM38A, ACR, MYSM1, IL9R, CCT8L2, PLEKHH3, RIPOR1, ZNF606-AS1, ZNF281, NPDC1, TFPI2, MNMIP1, FAM184B, JUP, HUS1B, OR4C46, PCGF2, DAO, TBCE, ALDH1B1, DTX3, FURIN, ERO1B,
CDC42EP5, GHRL, GPSM2, TEX35, TMED7-TICAM2, ZNF837, RPS5, ATP2B4, SLC10A3, ULBP3, TAOK2, SMG7, PCDH11X, FBXL16, BGN, PCDH11Y, OR4F3, LXN, VAMP8, ERC2, NRGN, MT1X, TAS1R2, CEBPZOS, DLX2,
EPHA8, TNR, NPS, TNNT3, CAND1, IHH, ABCC3, TEAD2, MIEN1, CD19, CST11, TECR, ANKRD30A, MYOC, BHMT2, ZSCAN10, VPS4B, LHCGR, GBP1, CXXC4, IGSF21, POU3F3, ZNF648, SEMA3D, CALML5,
CHI3L2, WFDC2, TRIM9, CCDC177, RUNDC3A, ITPK1, NRSN1, ACMSD, RNF145, DYNC2I1, CD79B, ZNF841, ZNF432, KLF11, VSIR, ACOD1, TANK, HIC1, HDDC3, NANP, KRT15, SERTM2, PPP1R12A, PNMA8B, GREP1,
ULK1, TMEM69, GPBP1L1, GSTCD, ABHD6, CMTM4, ZBED1, DHRSX, CASP3, NUDT21, USH1G, ATG5, CD36, PCDHB11, LDHD, CCDC116, OR2D2, IGFBP6, SSX4, ACTRT2, RHBDL1, TLX3, BCAN, HMBS, GMCL1,
HYKK, TBX3, CZIB, RAD23A, RTL8A, RNF207, IL12A, MRPL42, NKD1, USP32, NUDT2, FAR2, RNASE12, CIMIP1, ERAS, ERLN, TDRD10, CTAG2, OTOS, RNF225, ZFP41, KMO, ST8SIA6, TBCB, TTLL9,
DUSP15, TSPAN18, INPP5F, MEDAG, RUBCN, PDILT, FGF16, SMYD4, LOX, TRABD2B, AZIN2, USP38, SIRPB2, MYO1G, PHF8, SMCP, VCX2, KIF24, RUFY4, REPS2, CADM1, DACH1, MS4A10, ACSF2, GET1,
KCNH3, CRYGA, TRUB1, DDN, NTHL1, PPP2R5D, ZKSCAN2, CLDN17, TADA3, SCN7A, MTRF1, EPHA7, KRTAP5-11, FMC1-LUC7L2, FEZF2, TIMP2, PSME3, QPRT, S100A13, ZC3H3, ARHGAP9, LGALS9C, KCNJ18, GPRIN1, KRTAP11-1,
ABHD18, RSL24D1, GPSM1, GFUS, RBL1, CERK, KCNJ9, LCTL, NLRP11, DEFB121, TTBK1, EOGT, PRAMEF26, MTSS2, MRPL17, RSPH10B2, GHRHR, ATAT1, GSTM4, KNCN, SEC22C, ANXA8L1, TLCD1, PRAMEF6, RRM1,
DIAPH3, RIDA, PPIL2, TMEM126A, CYP4Z1, ZNF677, KRT33B, SLC25A41, FXYD2, EIF4G3, LYSMD4, LY6G5B, MACF1, HLA-DOB, MSN, ATG9B, ELAVL3, ETFDH, SLC38A10, NPHP1, FRG1, MRPL32, SMARCC2, TSLP, AP2B1,
H2AC19, ANKRD12, FPGS, CHERP, ZNF503, CLOCK, SYCP2, MYO1E, CPVL, GPR162, MAK16, TSPAN31, CNNM2, TRPC4, GDF6, TSC22D1, ANKRD60, MT1HL1, ZNF12, CACNA1E, IL17RA, TBATA, LIPM, SORCS1, BCAP31,
NOL11, MRPL23, TGIF2-RAB5IF, PPIF, FAM163B, DHX33, BAK1, COX6A1, TYW2, ATP6V1G1, IL20, SLC22A11, TSPAN1, FXR2, PUS1, SHBG, ARHGEF15, ZCCHC24, TRABD, NAAA, PRR13, GOLGA6L7, NAT16, VDAC2, DRAM2,
ENSA, RPS6KA2, SLC13A2, TBC1D21, WWC3, BAG5, GDNF, JOSD2, AMN, MKRN3, PLK5, CCZ1B, NPPC, GGT6, COPS7A, PDE6D, NFE2L2, VCAM1, RBM39, SIGLECL1, PABIR2, FAM220A, SMIM10L3, SPHK1, CTNNAL1,
NDUFS5, KRI1, NEK7, H3C13, LPCAT1, FNBP1L, YWHAG, CAMKV, GHDC, RGPD8, ZSCAN21, MLLT1, BCAR1, PLA2G3, RBL2, SATB2, SEMA3F, CHRNB3, PCDHB7, PCSK2, HSP90AB1, TPTEP2-CSNK1E, BEND6, TAF11L14, CA7,
VRTN, ABCD4, VSTM2L, PI4K2A, PHACTR1, EVC, TRIM46, EBF2, CPT1C, HERC2, DMRT3, GUCY2D, DNASE2, LINGO1, ERICH1, EMX1, AIFM3, TBC1D10A, ABCC12, TAC4, UCN2, SYT3, PHIP, ARC, SMURF2,
DNAJB8, CALHM5, CNOT9, TEX261, SPINT4, TMEM39A, POGLUT1, CHRNB1, NCKAP1L, PRKCB, ARMC3, CHRDL2, ZIC5, RPS27L, ENOSF1, CSHL1, TRAM1, DCAF5, LZTS1, ZNF860, TCP11X1, UBXN11, APP, SPOPL, FOXE3,
SSBP4, INTU, RASIP1, NUAK1, NYNRIN, ASIC3, UNC93B1, EMC3, FATE1, CPNE1, TGDS, ZMAT3, CAMK1D, GNAI2, ZNF227, DHX34, SLC38A5, FKBP10, ACBD4, P3H4, SLC16A3, UBE2D1, TSBP1, RABGGTA, MORN5,
BANP, MGMT, AASDHPPT, MAP4K5, PABPN1, CLPTM1, PPCDC, PPFIA4, GNB5, ZNF317, NKX3-1, GFPT2, PSD3, UTRN, AARS2, IVL, SHROOM4, IL31, APOC1, NECTIN1, PDE6H, PRPH2, UBAP2, NUDT10, ZNF319,
PASD1, RTRAF, SLC27A1, FAM47A, IKBIP, APCDD1, GRID1, RAB6A, CCDC107, YBX3, CDC50A, HELZ2, MAN2B2, MCHR1, PORCN, ARL5A, FBXO16, PTGES3L-AARSD1, PTGES3L, CCBE1, RUNDC1, NSDHL, IFRD2, FUBP1, MARCO,
APOE, DNAJB4, GCAT, GIPC2, WNT10B, MRPL40, NR0B2, ARPP19, GPRASP2, PPP1R1A, PLGLB2, SCUBE2, SH3GL3, TIFA, STON2, POLI, DDX59-AS1, CDCP2, DCDC2, TG, UVRAG, KAT2B, KLK1, STPG3, PEX11B,
CCDC186, NAPRT, ERG, PDCD2, RRP1B, CA5A, SLC12A8, CAPN7, ALDOC, GKN2, NDUFV1, SPATA12, MAPRE1, EIF3A, PLEKHA2, CRYBA2, ACOT9, OGN, RPS18, CASP8AP2, NPR2, ANKRD45, TMEM231, ZNG1C, CPT1B,
ZNF382, SPINT1, GPR83, PKD1L2, RAB3GAP2, ITGB4, TSPAN3, MYF6, SPSB3, GLRX3, FGD1, USP5, ADAMTS15, ZDHHC14, ZC2HC1A, SYCP3, ZBP1, PRKAB2, PTPRD, PDE9A, PABIR3, TXNDC16, CFAP47, FRG2B, FRG2,
MYL6, ZNF488, C4BPA, BLVRA, LRRC74B, SYNPO2, PDE2A, UGT3A2, SYNGR3, PCDH7, NOTUM, CNTNAP2, TAFAZZIN, WDR90, FBXO3, FAM50B, ECD, PICALM, ITPKB, RBPJ, KRTAP7-1, BBLN, GLTPD2, SLCO4A1, WDR70,
MROH5, LRRC61, TRIM4, HIPK2, CKAP4, SKIL, ZNF324B, NACC2, CRYBA4, RNASE7, SLC26A9, SPRYD7, CDYL2, KIR2DL3, UBE4A, SLIT2, FEM1C, CAMK2A, OR5M11, CARTPT, PRSS57, DHRS7C, HEATR9, CREB3L1, PLEKHB1,
USP28, MMRN2, MOGAT2, FEZ2, VARS1, PSG4, FGF13, CIAO2A, GCNT1, CHRNB2, RPL10L, DNAH2, RTN4R, DRC4, SLC20A1, AHNAK, H1-7, KDELR1, FAM131C, VPS16, AKAP5, CD99L2, FOXG1, ACTA1, RNF130,
DHX37, PGA3, TAMALIN, TSLIG3A, KLHL29, LEMD1, BBIP1, KIR2DS4, DHRS1, CFB, SLC11A1, OR1S2, KRT31, ODF1, MYO15B, IL38, SLC16A14, LINC02610, KIF9, OC90, NOP53, TNS1-AS1, NFILZ, ZNF646, ZNF668,
TEX12, KLF6, TMC6, RFTN1, SLC37A2, EDEM2, DPPA3, CUL4B, GINS2, LBHD2, NAALADL1, TIMD4, NUS1, KIR3DL1, CFAP418, MAG, NETO1, BRD1, GOLGA8B, TBC1D10B, TMEM263, MAP3K21, LRP8, IL11, ZNF385A,
FSTL3, RAP1A, GRPEL1, CFAP157, PGAP1, SOX13, SCX, MAGEA9, APLP1, NGFR, SLC71A1, ERP27, HACD4, DIPK1B, ZBTB34, CNPPD1, PTPN13, KLHL33, KDM4C, PDCL2, PLAC8L1, TP53BP2, CPLX2, HSD17B8, PPP1R12B,
ZNF45, CCDC149, DISP2, ISG20, MLLT11, CSF2, IL1B, NR2E3, NLRP2, UQCRC2, NUDCD1, ZNF586, UTP18, ILDR2, MAEL, CHRNA3, ETF1, LRRC34, ANKRD13A, HTR1A, SCML2, DDB2, DEFB1, OR9Q2, HAUS1,
ATP5F1A, MAGEB17, TYW1B, APLN, SARNP, PPP6R1, PLCD3, RFX6, ANO2, MYO18A, CALR, TRIM24, ZFPM1, PGR, APOA5, ARHGEF7, HOXC4, TAF11L7, ASCL1, ATIC, MMACHC, SRFBP1, ST3GAL1, ABHD16A, ITGA3,
SCN2A, ATP6V0A1, MIMS1, RNMT, HIPK4, RARRES2, PDZD9, OR5B21, PSPN, SMIM35, CORT, SLC9A7, OBP2A, CEP72, ACAA2, GPC4, INVS, ERP44, KY, NCKAP5L, TRMT1L, TBL1Y, SEPHS1, ESYT1, ZC3H10,
PPIAL4G, ASIC4, OR1F1, NUCB1, TPCN1, RFNG, CETN1, MUC12, DEFB118, LGR5, XNDC1N, UBE2L5, VWA7, NOLC1, THSD7B, SRSF12, NXPE2, TMEM217B, BRINP2, TMEM181, PRELID2, CHPF, SCTR, FAM241B, FCER1G,
NOPCHAP1, MYBPHL, KRT86, ZNF593, SAMTOR, FBXL4, ERFE, NLRP1, LRRIQ4, GPR142, CNFN, TP53INP1, ZFP28, BORA, RGS19, MYO1F, UBE2U, OPRL1, RNF139, FBLIM1, TUBB3, SV2A, DUSP2, IL10, EI24,
LORICRIN, NTF3, TNFSF13, ZNF678, MTURN, EVPLL, TSSC4, GOLIM4, DNAJB6, TSPAN16, BCL2L13, SNED1, HDAC5, VHLL, ZNF341, MIPEP, ARL17B, P2RY6, SCN4A, SHISA5, TDRD7, SPATC1, GARNL3, TIMM29, NDUFB2,
SLC41A1, MPG, LY6S, UGP2, AKAP17A, TFAP4, UCP3, DRD2, INAFM1, NALF1, OR51G1, EDN3, H2BC3, CSRP1, LELP1, FBLN2, BCL2L14, INHBE, CCDC25, SOWAHC, SEPTIN10, FNDC3B, S1PR1, SLC38A3, ZNF620,
ZNF619, OR13G1, KRTAP4-2, CATSPER1, PEA15, UBL3, BMP7, PADI4, PLG, KCNAB2, KCNJ8, LIM2, NT5C1A, OSR2, KLF8, TMEM9, PAQR9, OR2M3, FIP1L1, TAF3, PER2, KRT71, CLEC4D, HERC3, ANKRD37,
RBM4, RAN, TUBG1, LGALS1, CDKN2C, HEPACAM, RTL5, HID1, S100A2, NPIPB11, RBM15, FAM120C, ZMAT1, FAM234A, CAMKMT, PREPL, OR2A1, PDE1B, ALDH2, COPG1, TRIM17, NHLH1, PTDSS2, NPPB, SERINC3,
SELENOW, KCNIP1, OR1J1, OSGIN1, PROK1, UHRF2, ACTRT1, SKP1, TMED8, MPP7, RNF144A, FOXL3, IL27, NDNF, RIBC2, TOPAZ1, SMC1B, RNF111, CLDN1, NR1I2, CLDN16, CPEB1, LRP1B, ESPNL, PCDHGA7,
METTL21A, ZCCHC10, CALB2, EIF4B, ENTREP3, PLTP, FOLR2, FAM89B, ARHGEF39, MTCH1, KCNAB3, SH2D1A, LAMP3, FST, SQSTM1, FOXF1, KCNN3, TSPEAR, KATNAL1, SLC27A4, FOXI3, RPUSD4, SIRAL1, DICER1, GPR146
